Therapeutic Target Database, clinical trial target

Drugs by highest clinical status
Phase 2: LY-545694 (antagonist)
Terminated: NPS-846 (modulator)


Target: Glutamate receptor ionotropic (GRI)
